Organism: Homo sapiens
Source: Enrichr library Rummagene signatures
Set type: gene sets mined from supplementary tables of open-access papers
Resource: https://rummagene.com/

Labelled up (63):
- SGPL1 (sphingosine-1-phosphate lyase 1)
- AKR1B15 (aldo-keto reductase family 1 member B15)
- SUSD3 (sushi domain containing 3)
- SPAG7 (sperm associated antigen 7)
- NHERF4 (NHERF family PDZ scaffold protein 4)
- POLR2L (RNA polymerase II, I and III subunit L)
- PTCD1 (pentatricopeptide repeat domain 1)
- HEXIM2 (HEXIM P-TEFb complex subunit 2)
- CPT1A (carnitine palmitoyltransferase 1A)
- PLIN2 (perilipin 2)
- MAPKAP1 (MAPK associated protein 1)
- CCL8 (C-C motif chemokine ligand 8)
- COQ9 (coenzyme Q9)
- NQO2 (N-ribosyldihydronicotinamide:quinone dehydrogenase 2)
- RPL36 (ribosomal protein L36)
- AFG3L2 (AFG3 like matrix AAA peptidase subunit 2)
- TENT5C (terminal nucleotidyltransferase 5C)
- TRAF4 (TNF receptor associated factor 4)
- CCL11 (C-C motif chemokine ligand 11)
- UTP14C (UTP14C small subunit processome component)
- AXIN2 (axin 2)
- UTP14A (UTP14A small subunit processome component)
- HNRNPF (heterogeneous nuclear ribonucleoprotein F)
- VPS26C (VPS26 endosomal protein sorting factor C)
- ST6GALNAC3 (ST6 N-acetylgalactosaminide alpha-2,6-sialyltransferase 3)
- SLC25A15 (solute carrier family 25 member 15)
- FAHD1 (FAH domain containing oxaloacetate decarboxylase 1)
- HYAL1 (hyaluronidase 1)
- MDGA1 (MAM domain containing glycosylphosphatidylinositol anchor 1)
- RRP9 (ribosomal RNA processing 9, U3 small nucleolar RNA binding protein)
- FGFRL1 (fibroblast growth factor receptor like 1)
- H1-4 (H1.4 linker histone, cluster member)
- SORD (sorbitol dehydrogenase)
- DNAJC28 (DnaJ heat shock protein family (Hsp40) member C28)
- TFPT (TCF3 fusion partner)
- UNC93B1 (unc-93B1 regulator of TLR signaling)
- LDHD (lactate dehydrogenase D)
- NADK (NAD kinase)
- AGO4 (argonaute RISC component 4)
- PLCL1 (phospholipase C like 1 (inactive))
- OSBPL11 (oxysterol binding protein like 11)
- HR (HR lysine demethylase and nuclear receptor corepressor)
- L3HYPDH (trans-L-3-hydroxyproline dehydratase)
- DPEP1 (dipeptidase 1)
- PHPT1 (phosphohistidine phosphatase 1)
- CCL13 (C-C motif chemokine ligand 13)
- POLR2F (RNA polymerase II, I and III subunit F)
- PPP1R1A (protein phosphatase 1 regulatory inhibitor subunit 1A)
- C1QBP (complement C1q binding protein)
- RNF114 (ring finger protein 114)
- PLA2G5 (phospholipase A2 group V)
- MRPL24 (mitochondrial ribosomal protein L24)
- H1-3 (H1.3 linker histone, cluster member)
- AKR1B10 (aldo-keto reductase family 1 member B10)
- GCK (glucokinase)
- ALDH5A1 (aldehyde dehydrogenase 5 family member A1)
- NDUFS3 (NADH:ubiquinone oxidoreductase core subunit S3)
- MRM3 (mitochondrial rRNA methyltransferase 3)
- AIMP2 (aminoacyl tRNA synthetase complex interacting multifunctional protein 2)
- OGFOD1 (2-oxoglutarate and iron dependent oxygenase domain containing 1)
- CYTH3 (cytohesin 3)
- HSD11B1 (hydroxysteroid 11-beta dehydrogenase 1)
- TLCD3B (TLC domain containing 3B)

Gene list: PMC8931935-JCB 202104022 DataS2.xlsx-Venn Up-Down correlation-Common To Our Bioset Musc Atrophy And Musc DMD
Study: PMC8931935
